Organism: Homo sapiens
Source: Harmonizome dataset PFOCR Pathway Figure Associations 2024
Set type: pathway
Association: protein-pathway associations extracted from figures in published literature
Measurement: association by literature curation

Genes (12):
AHR, AHRR, AIP, ARNT, BAX, CCND1, CXCR4, JAG1, KLF4, MMP2, MMP9, SOX4

Gene list: PMC10704547__F4
AhR ligand-activated pathways/genes exhibit anticancer or pro-cancer activity in breast cancer cells (Pathway Figure Optical Character Recognition, )
Study: PMC10704547
Link: https://pfocr.wikipathways.org/figures/PMC10704547__F4.html
